basal cell carcinoma
Homo sapiens, DISEASES (Jensen lab), experiments channel; confidence from 1 to 5

A skin carcinoma affecting basal cells.

Identifier: DOID:2513
Synonyms: Basal Cell Cancer; basal cell cancers; basal cell carcinoma of skin; basal cell carcinomas; basal cell epithelioma; Basal Cell Epitheliomas
Parent terms: is a skin carcinoma; is a Basal Cell Neoplasms

Genes annotated directly: confidence 2, TIGA (142):
- AAR2 (AAR2 splicing factor)
- ADAMTS12 (ADAM metallopeptidase with thrombospondin type 1 motif 12)
- AMACR (alpha-methylacyl-CoA racemase)
- AP4B1 (adaptor related protein complex 4 subunit beta 1)
- AP5B1 (adaptor related protein complex 5 subunit beta 1)
- ARHGEF10L (Rho guanine nucleotide exchange factor 10 like)
- ARNT (aryl hydrocarbon receptor nuclear translocator)
- ARRDC5 (arrestin domain containing 5)
- ASTN2 (astrotactin 2)
- ATP1B2 (ATPase Na+/K+ transporting subunit beta 2)
- BACH2 (BACH transcriptional regulator 2)
- BCAS4 (breast carcinoma amplified sequence 4)
- BCL2L15 (BCL2 like 15)
- BNC2 (basonuclin zinc finger protein 2)
- C1QTNF3 (C1q and TNF related 3)
- CABS1 (calcium binding protein, spermatid associated 1)
- CASP10 (caspase 10)
- CASP8 (caspase 8)
- CCDC85B (coiled-coil domain containing 85B)
- CD68 (CD68 molecule)
- CDK10 (cyclin dependent kinase 10)
- CDKN2A (cyclin dependent kinase inhibitor 2A)
- CDKN2B (cyclin dependent kinase inhibitor 2B)
- CENPBD1P (CENPB DNA-binding domain containing 1, pseudogene)
- CEP43 (centrosomal protein 43)
- CFL1 (cofilin 1)
- CFLAR (CASP8 and FADD like apoptosis regulator)
- CHMP1A (charged multivesicular body protein 1A)
- CHN2 (chimerin 2)
- CLPTM1L (CLPTM1 like)
- COX6C (cytochrome c oxidase subunit 6C)
- CPNE7 (copine 7)
- CPVL (carboxypeptidase vitellogenic like)
- CSN3 (casein kappa)
- CTLA4 (cytotoxic T-lymphocyte associated protein 4)
- CTSK (cathepsin K)
- CTSS (cathepsin S)
- CTSW (cathepsin W)
- DBNDD1 (dysbindin domain containing 1)
- DCLRE1B (DNA cross-link repair 1B)
- DEF8 (differentially expressed in FDCP 8 homolog)
- DMRTA1 (DMRT like family A1)
- DNAH2 (dynein axonemal heavy chain 2)
- DPEP1 (dipeptidase 1)
- DRC4 (dynein regulatory complex subunit 4)
- DUSP22 (dual specificity phosphatase 22)
- EFEMP2 (EGF-like fibulin extracellular matrix protein 2)
- EFNB3 (ephrin B3)
- EIF2S2 (eukaryotic translation initiation factor 2 subunit beta)
- EIF4A1 (eukaryotic translation initiation factor 4A1)
- EIF4E3 (eukaryotic translation initiation factor 4E family member 3)
- EPB41L1 (erythrocyte membrane protein band 4.1 like 1)
- EXOC2 (exocyst complex component 2)
- FANCA (FA complementation group A)
- FBXO43 (F-box protein 43)
- FDCSP (follicular dendritic cell secreted protein)
- FEM1A (fem-1 homolog A)
- FIBP (FGF1 intracellular binding protein)
- FLACC1 (flagellum associated containing coiled-coil domains 1)
- FOSL1 (FOS like 1, AP-1 transcription factor subunit)
- FOXP1 (forkhead box P1)
- FXR2 (FMR1 autosomal homolog 2)
- GOLPH3L (golgi phosphoprotein 3 like)
- GRM5 (glutamate metabotropic receptor 5)
- HERC2 (HECT and RLD domain containing E3 ubiquitin protein ligase 2)
- HIPK1 (homeodomain interacting protein kinase 1)
- HLA-DQA1 (major histocompatibility complex, class II, DQ alpha 1)
- HLA-DRB1 (major histocompatibility complex, class II, DR beta 1)
- HLA-DRB5 (major histocompatibility complex, class II, DR beta 5)
- HORMAD1 (HORMA domain containing 1)
- ICOS (inducible T cell costimulator)
- IKZF1 (IKAROS family zinc finger 1)
- IRF4 (interferon regulatory factor 4)
- KRT5 (keratin 5)
- KRT6A (keratin 6A)
- KRT6B (keratin 6B)
- KRT6C (keratin 6C)
- KRT71 (keratin 71)
- KRT72 (keratin 72)
- KRT73 (keratin 73)
- KRT74 (keratin 74)
- KRT75 (keratin 75)
- LINC03041 (long independently transcribed non-coding RNA 3041)
- LPP (LIM domain containing preferred translocation partner in lipoma)
- MC1R (melanocortin 1 receptor)
- MPDU1 (mannose-P-dolichol utilization defect 1)
- MUS81 (MUS81 structure-specific endonuclease subunit)
- NOX4 (NADPH oxidase 4)
- OCA2 (OCA2 melanosomal transmembrane protein)
- ODAM (odontogenic, ameloblast associated)
- OVOL1 (ovo like transcriptional repressor 1)
- PADI4 (peptidyl arginine deiminase 4)
- PADI6 (peptidyl arginine deiminase 6)
- PARD6B (par-6 family cell polarity regulator beta)
- PHTF1 (putative homeodomain transcription factor 1)
- PLIN3 (perilipin 3)
- PRDM7 (PR/SET domain 7)
- PRR27 (proline rich 27)
- PTPN22 (protein tyrosine phosphatase non-receptor type 22)
- RALY (RALY heterogeneous nuclear ribonucleoprotein)
- RCC2 (regulator of chromosome condensation 2)
- RGS22 (regulator of G protein signaling 22)
- RIPK4 (receptor interacting serine/threonine kinase 4)
- RIPOR3 (RIPOR family member 3)
- RNASET2 (ribonuclease T2)
- RPL13 (ribosomal protein L13)
- RSBN1 (round spermatid basic protein 1)
- RXFP3 (relaxin family peptide receptor 3)
- SAT2 (spermidine/spermine N1-acetyltransferase family member 2)
- SENP3 (SUMO specific peptidase 3)
- SHBG (sex hormone binding globulin)
- SLC45A2 (solute carrier family 45 member 2)
- SLC6A18 (solute carrier family 6 member 18)
- SLC6A19 (solute carrier family 6 member 19)
- SLC6A3 (solute carrier family 6 member 3)
- SMR3A (submaxillary gland androgen regulated protein 3A)
- SNX32 (sorting nexin 32)
- SOX15 (SRY-box transcription factor 15)
- SPATA2L (spermatogenesis associated 2 like)
- SPATA33 (spermatogenesis associated 33)
- SPG7 (SPG7 matrix AAA peptidase subunit, paraplegin)
- SPIRE2 (spire type actin nucleation factor 2)
- SPMIP7 (sperm microtubule inner protein 7)
- STK35 (serine/threonine kinase 35)
- STRADB (STE20 related adaptor beta)
- TCF25 (TCF25 ribosome quality control complex subunit)
- TERT (telomerase reverse transcriptase)
- TGM3 (transglutaminase 3)
- TGM6 (transglutaminase 6)
- TICAM1 (TIR domain containing adaptor molecule 1)
- TNS3 (tensin 3)
- TP53 (tumor protein p53)
- TRAK2 (trafficking kinesin protein 2)
- TRIM32 (tripartite motif containing 32)
- TUBB3 (tubulin beta 3 class III)
- TYR (tyrosinase)
- UHRF1 (ubiquitin like with PHD and ring finger domains 1)
- VPS9D1 (VPS9 domain containing 1)
- WRAP53 (WD repeat containing antisense to TP53)
- ZBTB10 (zinc finger and BTB domain containing 10)
- ZNF276 (zinc finger protein 276)
- ZPBP (zona pellucida binding protein)

Genes annotated directly: confidence 1, TIGA (167):
ABCA7, ADAM15, ADM5, ALKBH5, ARHGAP45, ATP11A, BAD, BATF, BCL2L12, BECN2, BPIFB2, BPIFB3, BPIFB4, BPIFB6, BRCA2, BTLA, C11orf68, C2, CATSPERZ, CCDC88B, CCHCR1, CCR6, CD200, CDYL, CELF2,
CFB, CKS1B, CNN2, COLEC10, CPT1C, CTSH, CUX1, CYP1B1, CYRIA, DCBLD2, DCST1, DCST2, DMRT1, DRAP1, DRG2, E2F6, EDEM2, EFCAB8, EFNA3, EFNA4, EHMT2, ESRRA, EXO1, FGF10, FKBP2,
FLAD1, FLII, FRMD4A, FRY, GID4, GPR137, GPR18, GPR183, GPX4, GREB1, GRIN3B, HAUS6, HDAC7, HLA-B, HLA-C, HLA-DOB, HLA-DQA2, HLA-DQB2, HSPA1A, HSPA1B, HSPA1L, HUS1B, IRF3, JDP2, KANK1,
KAT5, KCNK4, LENEP, LLGL1, LSM2, LYRM4, MAL2, MCF2L, MMP24OS, MORF4L1, MSH5, MTAP, MYH7B, MYL10, MYO15A, N4BP2L1, N4BP2L2, NELFE, NEU1, NOSIP, PBXIP1, PDE6A, PEBP4, PIK3R1, PLCB3,
PLIN2, PMVK, POLR2E, POU5F1, PPARGC1B, PPP1R14B, PRDX5, PRMT1, PROCR, PRPF18, PRR12, PRRG2, PYGO2, RAET1L, RAPGEF3, RASGRF1, RHOBTB2, RHOU, RMDN2, RNASEH2C, ROCK2, RPP40, RPS6KA2, RPS6KA4, RRAGA,
RRAS, SAPCD1, SART1, SAXO1, SBNO2, SCAF1, SH3PXD2A, SHC1, SLC44A4, SLC48A1, SLC9C1, SLK, SMC2, SNX13, ST3GAL6, STK11, STN1, SUN5, TCF19, THNSL2, TM9SF2, TMEM106C, TMEM259, TNFRSF10B, TNFRSF10C,
TRMT112, TRPC4AP, TRPS1, TSGA10IP, TSKS, TSPYL5, UBAC2, ULBP1, ULBP2, ULBP3, VARS1, VWA7, WDR64, ZAR1L, ZBTB12, ZBTB7B, ZNF365
